Organism: Mus musculus
Source: miEAA, miRBase Seed family mature

microRNAs (1):
- mmu-miR-186-3p

microRNA set: CCCUAAG
